microRNA set: Target Of Rapamycin (TOR) Signaling
Species: Homo sapiens
Database: miEAA, miRPathDB WikiPathways mature

microRNAs (24):
- hsa-miR-101-3p
- hsa-miR-125a-5p
- hsa-miR-125b-5p
- hsa-miR-1292-5p
- hsa-miR-1298-5p
- hsa-miR-133b
- hsa-miR-138-5p
- hsa-miR-155-5p
- hsa-miR-199a-3p
- hsa-miR-224-5p
- hsa-miR-29a-3p
- hsa-miR-29b-3p
- hsa-miR-29c-3p
- hsa-miR-3160-5p
- hsa-miR-365a-3p
- hsa-miR-3914
- hsa-miR-448
- hsa-miR-451a
- hsa-miR-4638-3p
- hsa-miR-4720-3p
- hsa-miR-494-3p
- hsa-miR-497-5p
- hsa-miR-541-5p
- hsa-miR-744-5p
